# barr (barren)

Organism: Drosophila melanogaster
Source: GTRD 18.06
Method: at least one ChIP-seq meta-cluster of the factor in the promoter, -1000 to +100 bp from the transcription start site

Bound genes (686):
LRP1, Pex11c, Syp, Klp98A, CG6329, Gga, CG6299, Drat, mt:tRNA:Asp-GTC, Lim1, CG17681, Rpp20, FBgn0015393, CG8841, usp, milt, sns, snoRNA:Or-aca3, CG18135, jvl, mt:ND1, lncRNA:CR32027, twe, mtd, CG46311,
Dlic, tRNA:Thr-AGT-1-4, Dgkepsilon, Pvf3, ras, CG8249, Fic, AstC, BORCS7, bves, pdm3, His2Av, snRNA:U11, CG10939, Tailor, dod, Rrp4, Nelf-A, CG31279, CG42680, sals, CG34015, Cdk4, fz, CG3698,
CG33080, CG4970, asf1, pan, tRNA:Ala-TGC-1-1, ReepA, snoRNA:Me28S-U3344a, mRpS33, CG30377, FBgn0261014, MsR1, CG4751, CG11444, Chro, CG13501, kek1, Prip, raskol, CG13896, RpS21, TrxT, tRNA:Arg-TCG-2-1, Hrb27C, EcR, Dlg5,
Nedd4, mt:tRNA:N, CG17110, snoRNA:Me28S-A2113, CG14990, tRNA:Ser-CGA-1-2, CG8500, Unc-115a, bcd, lncRNA:CR44759, tRNA:Lys-CTT-1-5, cindr, aos, Pfrx, CG6294, CG9380, FBgn0039177, Stat92E, cnc, Syx1A, 14-3-3zeta, SNRPG, Gdap2, CG34033, dsx,
l(3)76BDm, CG6023, CG2003, velo, MtnA, esn, snRNA:U1:21D, CG30380, CG31710, lncRNA:CR45463, CycB3, CG43102, rempA, frtz, CG6726, lncRNA:CR44762, heca, Magi, Tig, FBgn0033465, CG42534, CG12828, CG2924, GstT3, Gtpx,
MCU, RpL30, Esyt2, FBgn0261353, Pngl, NaPi-III, salr, mir-34, Sas10, Vha55, Pvf2, gdl, CG3939, Reg-2, drn, Atox1, Pdk1, sd, Mst84Dd, CG17896, asRNA:CR46005, Pka-C1, rib, Egfrap, RpS28a,
Scr, drongo, nAChRalpha3, CG5180, mEFTs, mt:tRNA:Cys-GCA, pasi1, Aatf, Caf1-180, CR33318, SmD3, ArgRS-m, Crtc, HisRS, Idh3a, pug, CG13430, Snp, CG3104, Sec61alpha, CG4949, sgg, snoRNA:Psi28S-3342, RpS11, Nup58,
robo2, CG6040, PolI, dhd, Galphai, lncRNA:CR44206, CG7029, hpo, CG6310, pyd, rho, CG12123, mdy, CG32107, Hml, CG1468, alphaTub84B, Gbeta76C, UQCR-Q, lncRNA:CR33963, CG45218, BTBD9, FBgn0003888, Fcp3C, mthl1,
Naxe, mir-966, CG30289, egl, klu, prage, FER, mt:tRNA:Tyr-GTA, CG13707, CR43142, CCKLR-17D3, Daxx, CG18428, Pde11, SH3PX1, CG5823, Fkbp14, CG7149, sky, sgll, lncRNA:CR34044, FBgn0265191, r-l, tRNA:Ser-CGA-1-1, Mgat2,
DPCoAC, CG42788, sog, Mst85C, Tpst, alph, CG30467, otk, cu, Spase12, pico, Sfxn2, lncRNA:CR46258, CG1544, Ppox, CG11899, CG2993, emc, tsh, CG45060, SMC1, E2f1, Dhc36C, form3, Prosap,
beat-Ia, Dab, Tmtc1, CG6465, B-H1, RhoGEF3, CG31637, ro, Nup205, mt:tRNA:His-GTG, CG5767, cv-c, RpS3, CG43954, cib, CG8306, tei, Tpi, mt:tRNA:Gly-TCC, mt:ATPase6, Oda, htk, tRNA:Arg-ACG-1-4, Mocs1, pkaap,
FBgn0267727, Men-b, Nup214, Fsn, gol, KP78a, RabGGTa, klar, CG1360, asRNA:CR44375, mRpS14, Adhr, KP78b, eIF2A, ec, croc, Spp, Vha68-2, P5cr-2, CG8765, Nrt, CG17544, mt:CoIII, Tm1, par-1,
NLaz, CG42663, CG12075, lncRNA:CR44763, Csp, alphaKap4, Kdm2, CG11523, lncRNA:CR44842, Lasp, CG15930, tRNA:Val-CAC-1-1, jar, pum, CG12054, CG12395, qless, nub, mub, Np, CG45086, CG11593, tun, Teh1, CG9406,
cpo, g, east, sr, lncRNA:CR45717, Pfas, Ncc69, pk, Tis11, CG15211, MFS3, CG31688, RpS10a, Ogdh, tzn, tRNA:Ile-AAT-1-5, PAN3, CG2082, drl, CG33474, CG13086, Ugt316A1, kmr, Top1, Fatp3,
Pi3K59F, inc, ball, CG5149, Adf1, Cftr, CG14795, scra, lncRNA:CR45564, CG6073, Adar, Alh, CG14757, T48, CG10348, CG13560, RyR, Taz, CG17264, lncRNA:CR42657, ATP8A, CG18809, ver, Npc2b, sty,
wb, nrv2, nemy, arr, CG33932, CG3337, CG8939, mt:tRNA:Glu-TTC, snRNP-U1-70K, CG7512, Tak1, Dr, corto, mt:tRNA:Ala-TGC, CG14414, slo, chrb, CG6788, Hers, Mvl, mt:ND3, mt:tRNA:Arg-TCG, RhoU, ex, lncRNA:CR46009,
c12.2, Lapsyn, Jheh2, Actn, CG17224, CG6470, lncRNA:CR45183, eIF4EHP, Tfb4, lncRNA:CR44471, CG13893, bib, ko, Lnk, mt:tRNA:Ser-GCT, Cnx99A, Fili, CG6094, gudu, lncRNA:CR45400, Ziz, CG14762, Ufd1, Ssl1, lncRNA:CR44740,
c12.1, bi, dpr8, mt:ATPase8, crp, CG12617, inaF-D, Polr2I, aus, wcy, cic, lncRNA:CR43651, RfC38, Rubicon, dco, Su(z)2, Tsr1, beat-IIIc, dmrt93B, Arf1, mld, Abl, CG8173, CG31041, comm,
asRNA:CR42254, Vm32E, CG43795, CG12236, CrebB, Pde8, Shrm, wdb, lncRNA:CR44503, msi, Socs36E, tRNA:Ile-AAT-1-3, ssp3, bbg, asRNA:CR44340, CG43737, AkhR, Sur-8, mir-4981, x16, ttk, chif, FBgn0259700, otk2, galectin,
CG11790, yrt, lncRNA:CR45677, MTF-1, Aps, l(2)37Cd, Tollo, tRNA:Trp-CCA-2-2, Agpat1, tRNA:Leu-CAA-2-3, CG10332, Eip63E, Toll-7, asRNA:CR46055, Naa15-16, CG6051, side-V, Atg8a, mnb, CG4565, Psc, bark, scny, sick, Vha13,
Anp, Tim17b1, Mbs, Rcd5, hth, CG32500, zfh1, snoRNA:Or-aca4, ITP, lncRNA:CR43431, CG1998, E(Pc), Bx, lncRNA:CR46006, CG42741, tko, rtv, Mekk1, CG32533, edl, CG8067, CG11825, lncRNA:roX1, CG1648, Hsp68,
CG10600, Rcc1, Nuak, CG32812, Dp, Galphaq, opa, CG14036, CG7692, Pomp, SP1173, tRNA:Ile-AAT-1-6, Pvr, Sar1, Fuca, Doa, CG31038, CG7120, ItgaPS5, Lac, Egfr, CG7460, CG34005, Dscam1, tRNA:Leu-CAA-2-1,
Wnt5, CG15120, Set2, px, imd, CAP, smal, CG11658, dgt1, nAChRbeta3, Cbs, CG13928, Rai1, Acadvl, CG1628, shot, nej, mRpL18, CG30089, shtd, mir-4985, mt:tRNA:Phe-GAA, E5, Ptp10D, mRpL32,
be, FBgn0261381, Tlk, FBgn0082953, bun, Pgant4, CG6966, CG6683, lncRNA:CR45297, asRNA:CR46082, CG33453, CG11109, IM18, plum, Eip74EF, Cam, lace, mirr, Dp1, Ptp99A, dpr18, RapGAP1, sncRNA:641, Axn, Exn,
ush, lncRNA:CR45277, Mtp, lncRNA:CR43900, LysB, CG11362, Dpit47, RpS7, Rel, mt:tRNA:Lys-CTT, CG11714, Eglp1, CG9436, Bsg, simj, Diap1, mtSSB, PheRS-m, Indy, Mp, Snx3, CG9896, CG31140, bab2, Rala,
TfIIA-S, RpS17, COX6B, foxo, stx, GstT4, CG1354, CG1142, unc-4, Ccdc85, Tmhs, dnt, CG13192, Strip, CG42353, CG42268, nkd, lncRNA:CR44302, THADA, Cln7, Myo31DF, mt:ND5, nrv1, mir-14, CG4935,
heph, mt:tRNA:Leu-TAG, Dad, NFAT, Svil, tRNA:Ile-AAT-1-4, CoRest, IleRS-m, Rcd-1, CG4313, FBgn0265180, CG11263, MFS10, Fancd2, CG34347, RpLP2, eIF4H1, tacc, Mef2, CG3358, lawc, Aprt, Cyt-b5, Plp, CG8927,
wgn, mir-279, Xrp1, smp-30, Ppa, dnc, Rtf1, chico, tx, hppy, CG32301
